# NSC 380711

Organism: Homo sapiens
Source: DSigDB
Evidence: PubChem bioassay activity

Targets (1):
- GFER (growth factor, augmenter of liver regeneration)
